Gene set: Erythrokeratodermia variabilis ORPHA:317
Species: Homo sapiens
Database: Enrichr library Orphanet Augmented 2021
Set type: genes associated with a disease
Resource: http://www.orphadata.org/

Genes (103):
RAET1L AHNAK2 TRIM29 SACK1B S100A14 DSP LAMC2 COL12A1 SERPINB13 MET PPL LGALS7B AMOTL2 LAMB3 KLK5 KRT6A PKP1 FERMT1 GPC1 F3 CLDN1 CLCA2 SERPINB5 GJA1 CALML3
SLC44A3 KRT15 DUOXA1 CBLC S100A16 ADGRF4 SPRR1B PLS3 ANXA8L1 LAMA3 GJB5 KRT17 PKP3 FOXQ1 CAV1 SH3D19 RND3 SH3RF2 S100A2 TPBG RNASE7 NTN4 SCARA3 KRT6B LY6D
LRIG3 YAP1 SDC1 EFEMP1 SERPINB7 FGFBP1 KDSR WWTR1 ANO1 SEMA3F PARVA EGFR LGALS7 KIAA1217 EPHA2 PADI1 GPR39 SDC4 GJB4 SFN SNAI2 BDKRB2 COL17A1 KLF5 BTC
OSMR GJB3 GRHL3 BNC1 CAV2 MAL2 TINAGL1 CCN1 SERPINB3 PERP ITGB4 GPR87 KRT14 SNX7 FRMD6 RHOD SDR16C5 ALDH1A3 ITGA3 PTPN21 GNG12 ITGA2 TMEM54 KRT5 KLK8
SCEL KRT16 KRT7
